Gene set: establishment of epithelial cell polarity
Species: Danio rerio
Database: FishEnrichr library Phenotype GeneRIF Predicted zscore
Set type: genes predicted for the term from their co-expression with genes already linked to it

Genes (61):
jam3b, cnn2, gli2a, col4a6, wnt5b, ackr3b, lama1, fgfr1a, tfap2a, plxnb2a.1, foxc1a, dld, ephb4b, fgfr2, sulf1, ybx1, gli2b, pard6gb, mdka, nrarpa, smo, mmp14b, smarca4a, arf1, cxadr,
col4a5, ptch2, creb3l2, ctnna1, col1a1b, frem1b, epha4a, fbn3, id1, boc, ism1, cemip2, notch3, gspt1l, cdon, mmp2, gpc4, col18a1a, igf2bp1, hapln1a, amotl2a, akt2, cdh2, znf503, wls,
tbx2b, yap1, fzd7a, krt8, ajuba, net1, plod1a, lfng, dlx3b, myh9a, lamb1a
